# HP_CHOREOATHETOSIS

Organism: Homo sapiens
Source: MSigDB 2026.2.Hs, Human Phenotype Ontology

Choreoathetosis. Involuntary movements characterized by both athetosis (inability to sustain muscles in a fixed position) and chorea (widespread jerky arrhythmic movements). [https://orcid.org/0000-0002-0736-9199]

Members (142):
ABAT, ABHD16A, ADAR, ADCY5, AP1S2, ARX, ATG7, ATM, ATN1, ATP1A2, ATP1A3, CACNA1A, CACNA1B, CACNA1E, CASK, CDKL5, CERS1, CHKA, CLPB, CMPK2, COX20, DCAF17, DDC, DLAT, DMXL2,
EIF2AK2, ELP2, ERCC2, ERCC6, FBXL4, FBXO28, FRRS1L, FTL, GABRG2, GCDH, GCH1, GJC2, GNAO1, GNAS, GRIK2, GRIN1, GRM7, GTF3C3, GTPBP2, GUF1, HCFC1, HPRT1, HSD17B10, HSPD1, IARS2,
INPP4A, IREB2, IRF2BPL, JAM2, KCNA1, KCNQ2, KCNQ3, LGI1, LONP1, MECP2, MED23, MICOS13, MICU1, MMUT, MRE11, MRPS34, MT-ATP6, MT-TL2, MYORG, NAA60, NADK2, NDUFA1, NDUFA13, NDUFA9, NDUFAF5,
NEUROD2, NGLY1, NKX2-1, NUP54, NUP62, OPA3, PANK2, PDGFB, PDGFRB, PDHA1, PIGN, PIGP, PIGQ, PIK3R5, PLP1, PNKD, PNKP, PNPT1, POLG, POU3F3, PPFIA3, PRRT2, PTS, QDPR, RHOBTB2,
RNU4-2, RRP12, SCN1A, SCN1B, SCN2A, SCN8A, SEPSECS, SETX, SH2B1, SIK1, SLC13A5, SLC16A2, SLC1A3, SLC20A2, SLC25A22, SLC25A42, SLC2A1, SLC30A9, SLC32A1, SPR, SPTBN4, ST3GAL5, STXBP1, SUCLG1, SUOX,
SYT1, TIMM50, TMEM106B, TMEM151A, TNR, TOE1, TRIM8, TRPM3, TSEN15, TSEN2, TSEN34, TSEN54, TUBB4A, UBR5, VPS13A, XPA, XPR1

Exact source: HP:0001266
